microRNA set: glycerophospholipid catabolic process (GO:0046475)
Species: Mus musculus
Database: miEAA, GO Annotations indirect mature

microRNAs (24):
- mmu-let-7b-5p
- mmu-miR-804
- mmu-miR-301b-3p
- mmu-miR-466i-5p
- mmu-miR-690
- mmu-miR-19b-3p
- mmu-miR-1195
- mmu-miR-741-3p
- mmu-miR-3970
- mmu-miR-466d-5p
- mmu-miR-3473d
- mmu-miR-466k
- mmu-miR-30e-5p
- mmu-miR-128-3p
- mmu-miR-665-3p
- mmu-miR-1896
- mmu-miR-674-5p
- mmu-miR-1199-5p
- mmu-miR-466l-5p
- mmu-miR-223-3p
- mmu-miR-1960
- mmu-miR-3473c
- mmu-miR-466i-3p
- mmu-miR-3089-5p
